Organism: Saccharomyces cerevisiae S288C
Source: Alliance of Genome Resources disease annotations
Evidence codes: IEA electronic annotation; ISS sequence or structural similarity

Associated genes (15):
- MHT1 (S-adenosylmethionine-homocysteine S-methyltransferase MHT1): implicated via orthology, IEA based on MTR (Hsa)
- RPL10 (60S ribosomal protein uL16 RPL10): implicated via orthology, IEA based on RPL10 (Hsa) | implicated, ISS based on RPL10 (Hsa) PMID:16940977
- HSP60 (chaperone ATPase HSP60): implicated via orthology, IEA based on HSPD1 (Hsa)
- BUD5 (Ras family guanine nucleotide exchange factor BUD5): implicated via orthology, IEA based on RAPGEF4 (Hsa)
- IRA1 (GTPase-activating protein IRA1): implicated via orthology, IEA based on NF1 (Hsa)
- RPH1 (Rph1p): implicated via orthology, IEA based on KDM4C (Hsa)
- GIS1 (histone demethylase GIS1): implicated via orthology, IEA based on KDM4C (Hsa)
- IRA2 (Ras GTPase activating protein IRA2): implicated via orthology, IEA based on NF1 (Hsa)
- AGC1 (citrin): implicated via orthology, IEA based on SLC25A12 (Hsa)
- CDC33 (translation initiation factor eIF4E): implicated via orthology, IEA based on EIF4E (Hsa)
- AIM17 (Aim17p): implicated via orthology, IEA based on TMLHE (Hsa)
- NHX1 (bifunctional K:H/Na:H antiporter NHX1): implicated via orthology, IEA based on SLC9A9 (Hsa)
- PBP2 (telomere maintenance protein PBP2): implicated via orthology, IEA based on NOVA2 (Hsa)
- GLO1 (lactoylglutathione lyase GLO1): implicated via orthology, IEA based on GLO1 (Hsa)
- SNC1 (SNAP receptor SNC1): implicated via orthology, IEA based on VAMP2 (Hsa)

Further genes annotated to more specific terms (16):
ADE13, ALE2, CCH1, CRN1, FUS3, KSS1, MOH1, PBP1, PIS1, PKP1, PKP2, PPH3, SMK1, TDA4, TEP1, TUF1

Disease: autistic disorder
An autism spectrum disorder that is characterized by symptoms across all three symptom domains (communication, social, restricted repetitive interests and behaviors), delayed language development, and symptom onset prior to age 3 years.
Identifier: DOID:12849
Synonyms: autism; AUTISM WITH OR WITHOUT SEIZURES; autistic behavior; AUTISTIC DISORDER OF CHILDHOOD ONSET; autistic disorders; childhood autism
Parent terms: is a autism spectrum disorder
Child terms with annotated genes: adenylosuccinase lyase deficiency (1); Timothy syndrome (1); macrocephaly-autism syndrome (1); chromosome 16p11.2 deletion syndrome, 593-kb (11); branched-chain keto acid dehydrogenase kinase deficiency (2)
